EEG with burst suppression
Homo sapiens, DisGeNET, all sources

UMLS: C1969156
Class: Finding

Score 0.3 or more (1):
- NSF (N-ethylmaleimide sensitive factor, vesicle fusing ATPase)

Score 0.1 to 0.3 (18):
GNAO1, KCNA1, KCNQ2, NEUROD2, SCN2A, CDKL5, STXBP1, CASK, DPM2, PIGQ, PNKP, PIGP, PNPO, SLC25A22, TRIM8, SIK1, ARX, ALG11
